Organism: Homo sapiens
Source: ChEA3 tissue library, innate immunity
Content: genes co-expressed with the factor in samples of this tissue

Co-expressed genes (300):
WDTC1 TMEM127 ARAP1 ARRB2 SIRPA ZBTB7B TFE3 CXCL16 PLXND1 NCOA4 KCNE3 MYO1F INPPL1 CLCN7 ABCC3 WBP1L TMEM164 CTDSP2 SMCR8 GRB2 ATP6AP1 RAPGEF1 USP19 PRKACA CARD6
DNM2 PTAFR SLC6A6 ZMYND15 WDR91 ZNF385A GNAI2 FKBP15 PNKD ADIPOR1 PC NCKAP5L MAN2B1 SNX33 SNX1 TLN1 GNA12 WDR81 ST3GAL1 WAS TMBIM1 CERS2 RXRA TGOLN2 ILRUN
ATG7 LRP10 TBC1D2B WIPI1 SUN2 NATD1 C3AR1 EHBP1L1 ACP2 WBP2 IL17RA NFAM1 PGD MAP3K3 VPS39 GRK6 ARRB1 ZDHHC7 GMIP SLC37A2 COLGALT1 PINK1 AP2A1 GPSM3 PACSIN2
PGAP6 IFNGR1 SLC9A1 ZNF646 EVI2A LDB1 WIPI2 TMEM94 RNPEP EMILIN2 MBOAT7 TMEM86A SLC11A1 VPS37C PNPLA6 ALDH3B1 PLEKHM1 CAMTA2 GGA1 SFXN3 CHST11 NDST1 CSF1R MAPK14 TGFBR2
CHPF2 CTDSP1 GRK2 VPS11 MOGS MS4A7 ZBTB47 FMNL1 IL13RA1 RAB5C SLC49A4 CLMN ARRDC2 IQSEC1 DMXL2 ABR KLF13 MANBA THEMIS2 GPR162 IQSEC2 ARL11 HNMT CORO1B ATP11A
SH3BP1 ZZEF1 DOK3 CYBB ATF6B PLXNB2 SLC22A15 PILRA DCAF15 CDIPT PLD2 NADK SESN2 LEPROT MITF TRAF7 SLC39A1 FAM120A SLC45A4 NECTIN4 WIPF1 PDXDC1 CMKLR1 TPP1 CLDN7
TPRG1L GGA3 OSBPL11 CLPTM1 GNS PLEKHO2 ZBTB40 ITGB2 SPI1 ITGAX NPL SLC8B1 GAA GASK1B CBX7 GBA1 KCNAB2 CSGALNACT2 TBC1D2 IRAK3 SDCBP HAUS1P1 SSH1 ARHGEF18 TTC31
ZBTB22 FPR3 DNAJC5 CCR1 ZDHHC3 SLC4A2 NCKAP1L BCL2L2 RHBDD2 PDE4A LPCAT3 CD14 SLC12A4 PI4KA MYO9B LASP1 SLCO2B1 AVPI1 ORAI3 ZNF319 METTL25B KHNYN RPS6KA1 LRCH4 C5AR1
TRAPPC10 LRP1 FLI1 MKNK1 MR1 SLC31A1 WWP2 HMGXB3 SNX12 OGDH UBTD1 GPR108 NEU1 PCK2 PPP1R18 PHKA2 CD163 MGAT4B ATG2A ABHD8 RNF13 ALX3 MILR1 NLRC4 UNC13D
PTPRC USF2 FAM78A SLC7A7 CTSH INTS1 C2CD2L ABHD4 TRIM8 GDE1 TRAPPC14 TOR4A HSD17B1P1 PRKCD ZXDC DLEU7 NR1H2 FTH1 RAB1B SLAMF8 PECAM1 GAS2L1 ENG SLC16A13 MED22
MGAT1 TRAF3 KIAA2013 ATP6V0A1 IKBKB ZDHHC5 SLC3A2 SETD3 SH3BP5L F11R TMEM214 ZYX SIRPB2 MED12 TEX261 TMEM63A ZSWIM8 MS4A14 CACUL1 PNPLA2 MPP1 MTMR3 ZSWIM4 CENPBD1P NACC1
STXBP5 ATG9A RASSF3 ZNF710 SCAMP2 PPFIA1 PLA2G7 PLIN3 WASF2 CTSS PLD3 RXRB ARHGAP30 YPEL2 CD68 FLII BAHD1 PLEKHB2 ATP6V0C INO80E PPP1R3D TRPC4AP GHDC TCIRG1 CTDNEP1

Transcription factor: FOXO4 (forkhead box O4)
